positive regulation of astrocyte differentiation (GO:0048711)
Homo sapiens, miEAA, GO Annotations indirect mature

microRNAs (123):
hsa-miR-4651, hsa-miR-200c-3p, hsa-miR-576-5p, hsa-miR-6812-5p, hsa-miR-581, hsa-miR-6737-5p, hsa-miR-548ah-5p, hsa-miR-124-3p, hsa-miR-199b-5p, hsa-miR-623, hsa-miR-215-5p, hsa-miR-6761-3p, hsa-miR-519d-5p, hsa-miR-4664-5p, hsa-miR-129-5p, hsa-miR-5196-3p, hsa-miR-1264, hsa-miR-30e-3p, hsa-miR-192-5p, hsa-miR-218-5p, hsa-miR-3158-5p, hsa-miR-30a-5p, hsa-miR-450a-1-3p, hsa-miR-296-3p, hsa-miR-5006-3p,
hsa-miR-26b-5p, hsa-miR-34c-5p, hsa-miR-222-5p, hsa-miR-106b-5p, hsa-miR-4672, hsa-miR-363-3p, hsa-miR-6766-5p, hsa-miR-9-5p, hsa-miR-378a-3p, hsa-miR-335-5p, hsa-miR-5681a, hsa-miR-30e-5p, hsa-miR-144-3p, hsa-miR-296-5p, hsa-miR-342-5p, hsa-miR-7157-5p, hsa-miR-5088-3p, hsa-miR-3129-5p, hsa-let-7b-5p, hsa-miR-6733-5p, hsa-miR-548t-5p, hsa-miR-4789-5p, hsa-miR-7155-5p, hsa-miR-3924, hsa-miR-23a-3p,
hsa-miR-4761-3p, hsa-miR-4793-5p, hsa-miR-30d-5p, hsa-miR-4263, hsa-miR-326, hsa-miR-5011-5p, hsa-miR-211-5p, hsa-miR-146a-5p, hsa-miR-4799-5p, hsa-miR-200b-3p, hsa-miR-34a-5p, hsa-miR-181a-5p, hsa-miR-222-3p, hsa-miR-509-3-5p, hsa-miR-93-5p, hsa-miR-20a-5p, hsa-miR-204-5p, hsa-miR-4418, hsa-miR-103a-3p, hsa-miR-16-5p, hsa-miR-449a, hsa-miR-410-3p, hsa-miR-6819-5p, hsa-miR-106a-5p, hsa-miR-519e-5p,
hsa-miR-526b-3p, hsa-miR-608, hsa-miR-515-5p, hsa-miR-17-5p, hsa-miR-6739-5p, hsa-miR-509-5p, hsa-miR-139-5p, hsa-miR-298, hsa-miR-1179, hsa-miR-10b-5p, hsa-miR-30a-3p, hsa-miR-9-3p, hsa-miR-6756-5p, hsa-miR-20b-5p, hsa-miR-3609, hsa-miR-34b-3p, hsa-miR-106b-3p, hsa-miR-27b-3p, hsa-miR-3153, hsa-miR-381-5p, hsa-miR-199b-3p, hsa-miR-30b-5p, hsa-miR-4310, hsa-miR-5692a, hsa-miR-1277-5p,
hsa-miR-765, hsa-miR-519d-3p, hsa-miR-505-3p, hsa-miR-4755-5p, hsa-miR-627-3p, hsa-miR-548n, hsa-miR-936, hsa-miR-199a-3p, hsa-miR-6747-5p, hsa-miR-335-3p, hsa-miR-190a-3p, hsa-miR-92a-3p, hsa-miR-548az-5p, hsa-miR-935, hsa-miR-30c-5p, hsa-miR-5695, hsa-miR-23b-3p, hsa-miR-524-5p, hsa-miR-4463, hsa-miR-6768-5p, hsa-miR-24-3p, hsa-miR-101-3p, hsa-miR-1277-3p
